Organism: Homo sapiens
Source: TFLink, small- and large-scale evidence (part 1 of 2)

Targets (4978):
AAAS, AACS, AAMDC, AAMP, AANAT, AARSD1, AASDH, AASS, AATF, ABCA13, ABCA3, ABCB10, ABCB5, ABCB6, ABCC12, ABCF2, ABHD10, ABHD11, ABHD13, ABHD15, ABHD16A, ABHD17B, ABHD18, ABHD6, ABI1,
ABI2, ABI3BP, ABL2, ABTB2, ACAA2, ACACA, ACAD11, ACAD8, ACAD9, ACADM, ACADSB, ACCS, ACE, ACIN1, ACLY, ACOT13, ACOX1, ACOX3, ACP2, ACSF2, ACSL4, ACSS3, ACTB, ACTL6A, ACTN1,
ACTR1A, ACTR2, ACTR3, ACTR5, ACVR1, ACYP2, ADA2, ADAM12, ADAM17, ADAM19, ADAM22, ADAM29, ADAMTS1, ADAMTS3, ADAMTS6, ADAMTS9, ADAMTSL1, ADAMTSL2, ADAR, ADARB2, ADAT1, ADAT3, ADCK5, ADCY2, ADCY3,
ADCY5, ADCY6, ADGRB3, ADGRD2, ADGRF4, ADGRG1, ADH6, ADK, ADM, ADNP, ADORA2B, ADPGK, ADPRM, ADRA1D, ADRM1, ADSS2, AEBP1, AEBP2, AFF3, AFF4, AFG1L, AFG2A, AFG3L2, AFMID, AFP,
AFTPH, AGA, AGAP1, AGAP3, AGFG2, AGL, AGPS, AHCTF1, AHCY, AHCYL2, AHI1, AHNAK, AIDA, AIMP2, AIP, AJAP1, AJUBA, AK7, AKAP10, AKAP11, AKAP19, AKIP1, AKIRIN1, AKIRIN2, AKNA,
AKR1A1, AKR1B1, AKR1D1, AKR1E2, AKR7A2, AKT1S1, AKT2, AKTIP, ALDH16A1, ALDH3A2, ALDH7A1, ALDOA, ALG1, ALG10, ALG10B, ALG13, ALG2, ALG9, ALKAL2, ALKBH2, ALPG, ALPK1, ALPK2, AMACR, AMBRA1,
AMIGO1, AMOTL2, AMPD3, AMPH, ANAPC10, ANAPC5, ANAPC7, ANGEL2, ANGPT2, ANGPTL2, ANK2, ANK3, ANKFY1, ANKIB1, ANKLE2, ANKMY2, ANKRD1, ANKRD10, ANKRD13A, ANKRD13C, ANKRD13C-DT, ANKRD16, ANKRD17, ANKRD23, ANKRD28,
ANKRD39, ANKRD40, ANKRD42, ANKRD46, ANKRD50, ANKRD6, ANKS1B, ANKUB1, ANLN, ANO1, ANO10, ANO4, ANP32A, ANP32B, ANTXR2, ANTXRL, ANXA5, ANXA6, ANXA7, ANXA9, AOPEP, AP1G2, AP1S1, AP2A1, AP2B1,
AP2S1, AP3D1, AP3M2, AP3S2, AP4B1, AP4S1, AP5B1, AP5M1, AP5Z1, APAF1, APBB2, APBB3, APC, APCDD1, APCS, APEX1, APEX2, API5, APIP, APLF, APLNR, APOA4, APOBEC3H, APOE, APOL2,
APOL3, APOOL, APPL1, AR, ARAP1, ARB2A, ARF3, ARF6, ARFIP1, ARG1, ARG2, ARHGAP10, ARHGAP12, ARHGAP15, ARHGAP18, ARHGAP19, ARHGAP21, ARHGAP24, ARHGAP26, ARHGAP27, ARHGAP28, ARHGAP32, ARHGAP6, ARHGDIB, ARHGEF10L,
ARHGEF12, ARHGEF15, ARHGEF16, ARHGEF17, ARHGEF37, ARHGEF40, ARID1A, ARID1B, ARID2, ARID3A, ARID4A, ARID4B, ARIH2, ARL13B, ARL14, ARL2, ARL2-SNX15, ARL2BP, ARL4D, ARL5B, ARL6IP1, ARL8B, ARMC2, ARMC6, ARMC9,
ARMH1, ARMH2, ARPC4, ARPC4-TTLL3, ARPP21, ARRB1, ARRB2, ARRDC3, ARRDC4, ARSG, ARSK, ART5, ARV1, ASAP1, ASB1, ASB17, ASB6, ASB7, ASCL1, ASCL5, ASDURF, ASF1B, ASL, ASNS, ASNSD1,
ASPH, ASPHD1, ASS1, ASTN1, ASTN2, ASXL1, ATAD2, ATAD5, ATF1, ATF6, ATF7-NPFF, ATF7IP, ATG10, ATG12, ATG13, ATG4B, ATL2, ATL3, ATOH1, ATOH8, ATOSA, ATP11A, ATP12A, ATP13A1, ATP13A4,
ATP1A1, ATP23, ATP2B1, ATP5F1A, ATP5F1D, ATP5MC1, ATP5MC2, ATP5MF, ATP5MF-PTCD1, ATP5MJ, ATP5PD, ATP6AP2, ATP6V0A1, ATP6V0A2, ATP6V0D1, ATP6V0D2, ATP6V0E1, ATP6V0E2, ATP6V1D, ATP6V1F, ATP6V1H, ATP7A, ATP8B4, ATP9A, ATPAF2,
ATR, ATRX, ATXN1L, ATXN2L, ATXN3, ATXN7L2, ATXN7L3B, AURKA, AURKAIP1, AUTS2, AVEN, AVPR1B, AXIN1, AXIN2, AZIN1, B3GALNT2, B3GALT6, B3GAT2, B3GAT3, B4GALNT2, B4GALT2, B4GALT3, B4GALT6, B9D2, BACH1,
BAG2, BAG5, BAHCC1, BAMBI, BANF1, BARD1, BARHL1, BATF3, BAZ1B, BBC3, BBLN, BBOF1, BBS12, BBS4, BBS7, BBX, BCAP31, BCAR1, BCAR3, BCAT2, BCHE, BCKDHA, BCL11A, BCL11B, BCL2L1,
BCL2L11, BCL2L2, BCL3, BCL6B, BCL7C, BCL9, BCLAF1, BDH1, BDKRB1, BDKRB2, BEAN1, BECN1, BEND7, BEST3, BET1, BFSP1, BHLHE40, BICD1, BICDL1, BICRAL, BIK, BIRC2, BIRC5, BIRC6, BKGD,
BLOC1S1, BLOC1S4, BLOC1S5, BLOC1S5-TXNDC5, BLTP2, BLVRA, BLVRB, BMP1, BMP5, BMP6, BMP7, BMPER, BMPR1A, BMPR2, BNC2, BNIP1, BNIP5, BOD1, BOLA1, BPI, BPTF, BRAT1, BRCA1, BRD10, BRD2,
BRD3OS, BRD8, BRF2, BRI3BP, BRINP1, BRIP1, BROX, BRPF1, BRSK1, BRSK2, BRWD1, BRWD3, BSCL2, BSDC1, BSN, BTBD1, BTBD10, BTBD9, BTF3, BTK, BTNL2, BTRC, BUB1, BUD31, BZW1,
C10orf71, C10orf90, C11orf65, C11orf68, C12orf42, C12orf43, C12orf60, C14orf39, C16orf46, C16orf89, C17orf75, C18orf21, C18orf32, C19orf38, C19orf44, C19orf48P, C19orf53, C19orf85, C1GALT1C1, C1orf146, C1orf159, C1orf174, C1orf226, C1orf50, C1QL3,
C1QTNF6, C1QTNF8, C20orf141, C21orf58, C21orf91, C2CD2L, C2CD3, C2CD5, C2orf68, C2orf92, C3orf49, C3orf52, C4orf46, C5orf15, C5orf22, C5orf58, C5orf63, C5orf67, C6orf120, C6orf141, C6orf62, C8G, C8orf33, C8orf44, C8orf58,
C8orf74, C8orf88, C9orf72, C9orf85, CA11, CA14, CA2, CA4, CA5B, CAAP1, CAB39, CAB39L, CABCOCO1, CABYR, CACFD1, CACHD1, CACNA1C, CACNA1D, CACNA2D3, CACNG2, CACNG6, CACUL1, CAD, CALB1, CALCOCO1,
CALCRL, CALHM5, CALM1, CALM2, CALM3, CALR3, CAMK2N1, CAMKMT, CAMLG, CAMTA1, CAMTA2, CANX, CAPN1, CAPN14, CAPNS1, CAPRIN1, CAPZA2, CARD8, CARF, CARMIL1, CARS2, CASC3, CASKIN2, CASP1, CASP6,
CAST, CATIP, CATSPER4, CATSPERD, CATSPERG, CAV1, CAVIN2, CAVIN3, CBARP, CBFB, CBR4, CBX1, CBX3, CBX6, CC2D1B, CC2D2B, CCAR2, CCDC110, CCDC117, CCDC12, CCDC124, CCDC13, CCDC137, CCDC141, CCDC146,
CCDC148, CCDC149, CCDC15, CCDC150, CCDC167, CCDC169, CCDC174, CCDC175, CCDC18, CCDC184, CCDC186, CCDC192, CCDC25, CCDC33, CCDC43, CCDC50, CCDC59, CCDC6, CCDC66, CCDC71L, CCDC77, CCDC8, CCDC82, CCDC85A, CCDC85B,
CCDC85C, CCDC86, CCDC88A, CCDC88C, CCDC90B, CCDC92, CCKBR, CCL15, CCL22, CCN2, CCN4, CCNB1, CCNC, CCND2, CCNG2, CCNI, CCNI2, CCNK, CCP110, CCR10, CCS, CCSER2, CCT2, CCT3, CCT6A,
CCT8, CD101, CD109, CD164, CD19, CD27, CD2AP, CD2BP2, CD300LF, CD300LG, CD36, CD47, CD55, CD8A, CDA, CDADC1, CDC14A, CDC14B, CDC20, CDC20B, CDC23, CDC25A, CDC26, CDC37, CDC37L1,
CDC42, CDC42BPA, CDC42EP3, CDC42EP4, CDC45, CDC50A, CDC6, CDC73, CDCA2, CDCA3, CDCA7, CDH10, CDH11, CDH2, CDH20, CDK1, CDK12, CDK17, CDK18, CDK5, CDK5RAP2, CDK6, CDK9, CDKAL1, CDKL2,
CDKL3, CDKL5, CDKN2AIP, CDS1, CDS2, CDX1, CDX2, CEACAM1, CEACAM16, CEBPE, CECR2, CEL, CELF6, CELSR1, CELSR3, CEMIP, CEMIP2, CENATAC, CENPE, CENPF, CENPL, CENPM, CENPO, CENPT, CENPU,
CENPV, CENPX, CEP104, CEP112, CEP120, CEP135, CEP164, CEP192, CEP20, CEP250, CEP290, CEP295, CEP350, CEP43, CEP57L1, CEP72, CEP76, CEP78, CEP85, CEP95, CEP97, CER1, CERKL, CERS5, CETN3,
CFAP161, CFAP20, CFAP251, CFAP298-TCP10L, CFAP52, CFAP53, CFAP70, CFAP92, CFAP97, CFDP1, CGRRF1, CHAC1, CHAF1A, CHAMP1, CHCHD10, CHCHD3, CHCHD7, CHCT1, CHD1, CHD2, CHD3, CHD4, CHD9, CHEK2, CHFR,
CHI3L1, CHIC1, CHMP4B, CHN1, CHN2, CHPT1, CHRDL2, CHRM3, CHRND, CHST11, CHST6, CHSY1, CHTOP, CIAO1, CIAO2A, CIAO3, CIAPIN1, CIB2, CIDEB, CILK1, CILP, CIMIP4, CIROP, CIROZ, CISD1,
CISD2, CITED1, CITED4, CKAP2L, CKAP5, CKM, CKS1B, CLASP2, CLCC1, CLCF1, CLCNKA, CLDN18, CLDN2, CLDN6, CLDND1, CLEC4F, CLIC5, CLK1, CLMN, CLN3, CLN6, CLOCK, CLP1, CLPB, CLPSL2,
CLPX, CLSPN, CLTA, CLTC, CLU, CLVS2, CLYBL, CMC1, CMKLR1, CMSS1, CMTM8, CNDP2, CNGA1, CNGA4, CNGB3, CNKSR3, CNN2, CNN3, CNNM2, CNNM3, CNOT10, CNOT2, CNOT9, CNP, CNR1,
CNST, CNTF, CNTLN, CNTNAP1, CNTROB, COA4, COA7, COA8, COASY, COBL, COBLL1, COCH, COG6, COG8, COIL, COL13A1, COL16A1, COL1A1, COL1A2, COL21A1, COL25A1, COL4A2, COL4A6, COL5A1, COL5A2,
COL6A5, COL7A1, COL9A2, COL9A3, COMMD1, COMMD2, COMMD3-BMI1, COMMD9, COPB2, COPE, COPS4, COPS5, COPS7A, COQ9, CORO2A, COTL1, COX10, COX11, COX16, COX19, COX20, COX6A1, COX7B, COX7C, COX8A,
COXFA4, CP, CPA1, CPA2, CPAP, CPD, CPEB2, CPEB3, CPEB4, CPLX1, CPNE1, CPNE4, CPNE6, CPOX, CPPED1, CPS1, CPSF4, CPSF4L, CPSF6, CPTP, CPVL, CR2, CRABP2, CRACD, CRACR2A,
CRADD, CRB1, CRBN, CRCP, CREB5, CREBL2, CREBRF, CRIP2, CRIPTO, CRKL, CRLS1, CRYBA2, CRYBG3, CRYGB, CRYZL1, CS, CSAD, CSF3R, CSMD2, CSNK1A1, CSNK1A1L, CSNK1G1, CSNK2A1, CSPP1, CSRNP2,
CSRNP3, CST3, CST6, CSTA, CSTF1, CSTPP1, CT62, CTDSP1, CTDSP2, CTF1, CTH, CTIF, CTNNA2, CTNND2, CTRB1, CTRC, CTSA, CTSC, CTSF, CTSK, CTSS, CTTNBP2, CUEDC1, CUEDC2, CUL3,
CUX1, CWC22, CWF19L2, CXADR, CXXC1, CXXC4, CYB561, CYB5B, CYB5D1, CYB5D2, CYB5R4, CYCS, CYP11A1, CYP1B1, CYP20A1, CYP2J2, CYP2R1, CYP39A1, CYP3A43, CYP4F22, CYP51A1, CYREN, CYYR1, DAAM1, DAAM2,
DAB1, DACT1, DAD1, DAGLB, DAOA, DAPP1, DARS2, DBF4B, DBN1, DBNL, DBP, DBT, DBX2, DCAF15, DCAF16, DCAF6, DCAF8L2, DCAKD, DCBLD1, DCBLD2, DCDC2, DCLK1, DCLRE1B, DCP1A, DCP1B,
DCP2, DCPH1, DCTD, DCTN1, DCTN2, DCTN5, DCTN6, DCTPP1, DCUN1D4, DCX, DDI2, DDIT3, DDIT4, DDR1, DDX10, DDX17, DDX18, DDX19B, DDX23, DDX27, DDX31, DDX39A, DDX39B, DDX3X, DDX42,
DDX46, DDX49, DDX5, DDX50, DDX52, DDX55, DDX60, DEDD, DEDD2, DEFB113, DELEC1, DENND11, DENND1B, DENND2B, DENND2C, DENND4A, DENND5A, DENND6A, DENR, DEPDC1, DEPDC1B, DEPDC7, DEPP1, DEPTOR, DERL1,
DES, DFFA, DFFB, DGAT2, DGKD, DGKE, DGKG, DGKI, DHODH, DHRS4, DHTKD1, DHX33, DHX34, DHX36, DHX37, DHX38, DHX40, DHX9, DIAPH1, DIAPH3, DIDO1, DIPK1A, DIPK1B, DISC1, DISP1,
DIXDC1, DKC1, DKFZp434P228, DKK1, DKK4, DLAT, DLC1, DLD, DLEU1, DLEU7, DLG2, DLG4, DLGAP3, DLK2, DLL1, DLL3, DLX1, DMAC1, DMAP1, DMC1, DMD, DMGDH, DMRT1, DMTF1, DMXL2,
DNAAF10, DNAAF4, DNAAF5, DNAH11, DNAH2, DNAH7, DNAH9, DNAI1, DNAI3, DNAI4, DNAJA2, DNAJB2, DNAJB4, DNAJC10, DNAJC14, DNAJC19, DNAJC2, DNAJC24, DNAJC25, DNAJC25-GNG10, DNAJC27, DNAJC30, DNAJC7, DNAJC9, DNAL1,
DNASE1, DNASE2, DNM1L, DNMBP, DNMT3A, DNMT3L, DOCK11, DOCK4, DOCK7, DOCK9, DOLPP1, DOP1A, DORIP1, DPAGT1, DPF1, DPF3, DPH1, DPH6, DPH7, DPP10, DPP4, DPP8, DPPA3, DPY19L3, DPY19L4,
DPYS, DR1, DRAP1, DRC9, DRD1, DRD4, DRG1, DRG2, DRGX, DROSHA, DSC2, DSG2, DST, DSTN, DTNA, DTWD1, DTWD2, DUSP1, DUSP10, DUSP16, DUSP29, DUSP6, DUT, DVL2, DYNC1H1,
DYNC1I2, DYNC2H1, DYNC2I1, DYNC2I2, DYNLL1, DYNLRB1, DYNLT1, DYNLT2, DYRK1A, DYRK1B, DYRK3, DYRK4, DZANK1, DZIP1, E2F2, E2F5, E2F6, E2F7, E2F8, EAPP, EARS2, EBF1, EBI3, EBLN2, ECH1,
ECHDC2, ECI2, ECM1, ECSIT, EDA, EDC3, EDEM2, EDEM3, EDN1, EDN3, EDNRB, EDRF1, EEA1, EEF1B2, EEF2K, EEFSEC, EFCAB13, EFCAB14, EFHB, EFHC1, EFL1, EFNA1, EFNB1, EFTUD2, EGF,
EGFL7, EGFLAM, EGLN2, EGLN3, EHBP1, EHBP1L1, EHD3, EHF, EHMT1, EI24, EIF1, EIF1AD, EIF1B, EIF2A, EIF2AK3, EIF2B1, EIF2B2, EIF2B3, EIF2B4, EIF2B5, EIF2D, EIF2S3, EIF3D, EIF3E, EIF3H,
EIF4A2, EIF4A3, EIF4EBP3, EIF4ENIF1, EIF4G2, EIF4G3, EIF5, EIF5B, EIPR1, ELAPOR2, ELF2, ELK4, ELL, ELL2, ELMOD1, ELMOD2, ELMOD3, ELOA, ELOB, ELOC, ELOVL6, ELP2, EMC2, EMC3, EMG1,
EMILIN2, EML1, EML5, EML6, EMX1, EN2, ENC1, ENDOV, ENG, ENOPH1, ENOSF1, ENPEP, ENPP1, ENPP4, ENTPD4, ENTPD6, ENTREP3, ENY2, EOLA1, EOLA2, EOMES, EP300, EP400P1, EPAS1, EPB41,
EPB41L4A, EPC1, EPC2, EPCAM, EPHA1, EPHA2, EPHA3, EPHA4, EPHA5, EPHB3, EPHB4, EPM2AIP1, EPN2, EPOR, EPRS1, EPX, ERAL1, ERAP1, ERBB2, ERBB4, ERBIN, ERC1, ERC2, ERCC1, ERCC6L2,
ERICH1, ERICH6B, ERLIN2, ERMARD, ERMP1, ERO1B, ERP29, ERP44, ESCO1, ESD, ESF1, ESPL1, ESRP1, ESS2, ETFA, ETFB, ETFBKMT, ETFDH, ETHE1, ETS2, ETV3, ETV4, ETV5, EVA1A, EVA1C,
EVI5, EVPL, EVX1, EWSR1, EXD2, EXO1, EXOC1, EXOC2, EXOC3L2, EXOC5, EXOC6B, EXOSC2, EXOSC5, EXPH5, EXTL1, EXTL2, EYA1, EYA2, EYS, EZR, F11, F11R, F2RL1, F3, FABP3,
FABP5, FABP7, FADS1, FADS2, FAHD1, FAIM, FAM110A, FAM114A2, FAM117A, FAM117B, FAM120B, FAM124A, FAM131A, FAM13A, FAM13C, FAM151B, FAM161A, FAM168A, FAM171A1, FAM174B, FAM177B, FAM181B, FAM185A, FAM193A, FAM193B,
FAM204A, FAM20A, FAM20B, FAM220A, FAM222B, FAM227B, FAM228B, FAM229A, FAM234B, FAM240C, FAM241B, FAM32A, FAM3A, FAM76A, FAM76B, FAM8A1, FAN1, FANCI, FANCL, FAR1, FARS2, FARSA, FASN, FASTKD1, FASTKD3,
FASTKD5, FAT1, FAT4, FBF1, FBH1, FBLN1, FBLN2, FBN1, FBN2, FBP1, FBXL12, FBXL17, FBXL19, FBXL20, FBXL5, FBXL7, FBXO11, FBXO15, FBXO16, FBXO28, FBXO3, FBXO31, FBXO36, FBXO38, FBXO42,
FBXO46, FBXO48, FBXO7, FBXW11, FBXW2, FBXW5, FBXW7, FBXW8, FBXW9, FCER1A, FCHSD2, FCN2, FCRL6, FDPS, FDX2, FEM1A, FER, FETUB, FGD6, FGF17, FGF19, FGF4, FGF8, FGFBP3, FGFR2,
FGFR3, FGFRL1, FGL1, FGR, FHL2, FHL3, FIGNL1, FIGNL2, FILIP1L, FIMP1, FITM2, FIZ1, FKBP10, FKBP14, FKBP1C, FKBP9, FKBPL, FLCN, FLNA, FLNB, FLVCR1, FLVCR2, FLYWCH2, FMC1, FMN1,
FMNL2, FMOD, FNBP1L, FNDC1, FNDC8, FNIP1, FNIP2, FOS, FOXA2, FOXB1, FOXC2, FOXD1, FOXF1, FOXG1, FOXH1, FOXI2, FOXJ1, FOXJ3, FOXN2, FOXN3, FOXO1, FOXP1, FOXP2, FOXP3, FPGS,
FPGT, FRA10AC1, FRAS1, FRG1, FRMD6, FRMPD2, FRS3, FRZB, FSCN1, FSHR, FSIP1, FSIP2, FST, FTO, FUBP1, FUT8, FUZ, FXR2, FXYD5, FYCO1, FYN, FYRD1, FZD1, FZD10, FZD2,
FZD5, FZD7, FZD8, FZR1, G0S2, G6PC3, GABARAP, GABBR1, GABPB1, GABRA3, GABRG1, GABRG3, GAD1, GAD2, GADD45G, GALC, GALNT10, GALNT12, GALNT13, GALNT14, GALNT16, GALNT4, GALNT6, GALP, GALR2,
GANAB, GANC, GAPDHS, GAPT, GARNL3, GARS1, GART, GAS1, GAS2L1, GAS2L3, GATA2, GATA3, GATA4, GATA6, GATAD1, GATAD2A, GATB, GATC, GBA1, GCA, GCFC2, GCHFR, GCLC, GCLM, GCNT2,
GCSAM, GCSH, GDE1, GDF15, GDF5, GDI2, GDPD1, GEM, GEMIN2, GEMIN6, GET1, GET4, GFER, GFI1, GFPT2, GFRA1, GFRA3, GGCX, GGH, GGNBP2, GGPS1, GHITM, GID4, GID8, GIGYF2,
GIMD1, GINS1, GINS3, GIPC2, GIT2, GLB1L3, GLCE, GLG1, GLI3, GLIPR2, GLMP, GLO1, GLOD4, GLRA3, GLRX, GLRX3, GLS, GLT8D2, GLUL, GMCL1, GMDS, GMEB1, GMNC, GMNN, GMPPA,
GNA13, GNAI1, GNAI2, GNAQ, GNB1, GNB5, GNE, GNG10, GNG2, GNG8, GNGT2, GNL3L, GNPDA1, GNPDA2, GNS, GOLGA2, GOLGA5, GOLGA8A, GOLIM4, GOLM2, GORASP2, GOT2, GPA33, GPATCH3, GPATCH8,
GPBP1, GPC4, GPC6, GPCPD1, GPHA2, GPHN, GPKOW, GPR101, GPR108, GPR132, GPR137B, GPR137C, GPR146, GPR161, GPR162, GPR173, GPR19, GPR21, GPR37, GPR55, GPRC5B, GPRC5C, GPRC5D, GPRIN3, GPX3,
GPX8, GRAMD2B, GRB2, GREB1, GREP1, GRIA2, GRIA3, GRID2IP, GRIK3, GRIK4, GRIPAP1, GRK4, GRK6, GRM3, GRM4, GRN, GRSF1, GRWD1, GSAP, GSC, GSE1, GSK3A, GSK3B, GSN, GSPT1,
GSPT2, GSR, GSTA4, GSTCD, GSTO1, GSTP1, GTF2H1, GTF2H3, GTF2I, GTF2IRD1, GTPBP10, GTPBP2, GTPBP8, GUCY1A1, GUCY1A2, GUCY2F, GUF1, GUK1, GULP1, GUSB, GVQW3, GYG1, GZMH, GZMK, H1-0,
H1-2, H1-4, H2AC12, H2AC20, H2AC25, H2AC6, H2AZ1, H3-3A, H3C1, H4C1, HACD2, HACD3, HACL1, HADHA, HAGH, HAPLN3, HAPSTR1, HAS2, HAS3, HASPIN, HAT1, HAUS2, HBS1L, HCFC1, HCFC2,
HDAC1, HDAC2, HDDC2, HDGF, HDX, HEATR5A, HEATR5B, HEATR6, HEBP2, HECTD1, HECTD3, HECTD4, HECW1, HELZ, HEPH, HERC1, HERC5, HERPUD1, HES1, HES3, HES4, HES6, HES7, HESX1, HEXA,
HEXIM1, HEXIM2, HFM1, HGSNAT, HHAT, HHEX, HHIP, HHIPL2, HIBCH, HIC1, HIGD2B, HILPDA, HINFP, HINT3, HIP1, HIRA, HJV, HK2, HLCS, HLF, HLTF, HMBOX1, HMCES, HMGA1, HMGB1,
HMGB2, HMGCLL1, HMGN2, HMGN5, HMGXB4, HMSD, HNMT, HNRNPA0, HNRNPA2B1, HNRNPD, HNRNPF, HNRNPH3, HNRNPK, HNRNPLL, HNRNPR, HNRNPU, HNRNPUL1, HOMER1, HOPX, HOXA2, HOXA9, HOXB1, HOXB2, HOXB4, HOXB5,
HP1BP3, HPCA, HPDL, HPF1, HPS3, HPS6, HPSE2, HR, HROB, HS3ST3A1, HSD11B1L, HSD17B12, HSD17B4, HSD17B6, HSD17B7, HSD17B8, HSD3B7, HSDL2, HSPA14, HSPA4, HSPA5, HSPA8, HSPA9, HSPB8, HSPBAP1,
HSPBP1, HSPD1, HSPE1, HSPE1-MOB4, HSPG2, HSPH1, HTD2, HTR1A, HTR1B, HTR5A, HTT, HUS1, HVCN1, HYAL2, HYCC1, HYI, IAPP, IARS2, IBA57, IBTK, ICA1L, ICAM4, ICAM5, ICE1, ID2,
ID4, IDE, IDH1, IDH3A, IDUA, IER2, IER3, IFI35, IFI6, IFIH1, IFIT2, IFITM1, IFNA14, IFNA17, IFNGR1, IFRD1, IFRD2, IFT20, IFT74, IFT80, IFT88, IFTAP, IGF1, IGF2BP1, IGF2BP2,
IGF2BP3, IGFBP4, IGFL4, IGLV10-54, IGSF10, IGSF3, IKBKB, IKZF2, IKZF3, IKZF4, IKZF5, IL10RA, IL11RA, IL17C, IL18R1, IL1R1, IL1RAPL1, IL23A, IL23R, IL4R, IL5RA, ILDR1, ILF3, IMP4, IMPA2,
IMPACT, IMPDH1, IMPG1, IMPG2, INAFM2, ING1, ING2, ING3, INHBA, INIP, INKA2, INO80, INO80B, INO80B-WBP1, INO80C, INPP4A, INPPL1, INSM1, INTS11, INTS14, INTS4, INTS5, INTS8, INTS9, INTU,
INVS, IP6K2, IPCEF1, IPO13, IPO5, IPO8, IPPK, IQCE, IQGAP2, IQGAP3, IREB2, IRF2, IRF2BP1, IRF3, IRF9, IRGQ, IRS1, ISCA2, ISCU, ISG20L2, ISL1, ISM1, ISOC2, IST1, ISYNA1,
ITGA1, ITGA5, ITGA6, ITGA7, ITGA8, ITGAE, ITGAL, ITGB1, ITGB8, ITPR1, ITPR2, ITPRID1, ITPRIP, ITSN1, ITSN2, IWS1, IZUMO1, JADE1, JAG2, JAGN1, JAKMIP2, JARID2, JMJD1C, JOSD2, JPH4,
JRKL, JUN, JUP, KALRN, KANK2, KANK3, KAT14, KAT2A, KAT5, KAT6A, KAT6B, KAT7, KATNA1, KATNAL1, KATNB1, KATNBL1, KBTBD6, KBTBD7, KBTBD8, KCNA1, KCNA3, KCNAB1, KCNAB3, KCNC1, KCNE3,
KCNF1, KCNH2, KCNH6, KCNH8, KCNIP4, KCNJ6, KCNN2, KCNQ3, KCNS2, KCNT2, KCP, KCTD10, KCTD12, KCTD21, KCTD6, KCTD8, KCTD9, KDELR2, KDM1A, KDM2B, KDM3A, KDM3B, KDM8, KDSR, KEL,
KHDC4, KHDRBS1, KHSRP, KIAA0513, KIAA1143, KIAA1191, KIAA1328, KIAA1671, KIAA1755, KICS2, KIF11, KIF15, KIF18A, KIF1A, KIF1B, KIF20A, KIF20B, KIF21A, KIF25, KIF26A, KIF27, KIF2A, KIF2C, KIF3C, KIF9,
KIFAP3, KIFBP, KIFC3, KIT, KITLG, KLC4, KLF13, KLF14, KLF16, KLF6, KLHDC10, KLHDC4, KLHDC7A, KLHDC8B, KLHDC9, KLHL26, KLHL27, KLHL3, KLHL32, KLHL4, KLHL7, KLRB1, KLRG2, KMT2A, KMT2B,
KMT2E, KMT5C, KNL1, KNOP1, KNSTRN, KNTC1, KPNA2, KPNA4, KPNB1, KPTN, KRABD2, KRABD3, KRAS, KREMEN1, KREMEN2, KRT18, KRT19, KRT26, KRT72, KRT8, KRTAP1-5, KRTAP13-3, KRTAP23-1, KRTAP4-1, KRTCAP2,
KRTCAP3, KSR1, KY, KYAT1, KYAT3, L1TD1, LACTB, LAMA1, LAMA4, LAMB1, LAMC2, LAMP1, LAMTOR2, LANCL2, LARGE1, LARP1, LARP6, LARP7, LARS1, LARS2, LAS1L, LASP1, LASP1NB, LATS2, LBHD1,
LCA5, LCAT, LCNL1, LCORL, LCP1, LDB1, LDLR, LDLRAD3, LEF1, LEFTY1, LEMD2, LEMD3, LEO1, LEPROTL1, LETM1, LFNG, LGI1, LGI2, LGMN, LHX1, LHX6, LIFR, LIG1, LIG4, LIM2,
LIMA1, LIMCH1, LIMD1, LIMK2, LIMS1, LIN28A, LIN28B, LIN54, LIN7C, LINC02693, LIPA, LIPH, LIPM, LIPT1, LIX1, LLGL1, LLGL2, LMAN2L, LMBRD1, LMBRD2, LMCD1, LMLN, LMNA, LMNB1, LMNTD1,
LMO4, LMO7, LMTK3, LNPEP, LNX1, LNX2, LOC112694756, LOC441493, LONP1, LONP2, LONRF2, LOXL1, LOXL2, LPAR1, LPAR2, LPAR4, LPCAT3, LPIN1, LPXN, LRBA, LRCH2, LRCH3, LRIG1, LRIG3, LRP10,
LRP12, LRP6, LRPPRC, LRRC10B, LRRC14, LRRC2, LRRC23, LRRC26, LRRC27, LRRC40, LRRC41, LRRC45, LRRC46, LRRC47, LRRC49, LRRC4C, LRRC52, LRRC74B, LRRC75A, LRRC8A, LRRC8B, LRRC8D, LRRCC1, LRRIQ3, LRRN1,
LRRTM1, LRRTM3, LRSAM1, LRTOMT, LSG1, LSM4, LSM6, LSM8, LSR, LTAP1, LTBP1, LTBR, LTN1, LTV1, LUC7L2, LURAP1L, LUZP1, LUZP2, LY6G6D, LY6G6E, LYAR, LYPLAL1, LYRM4, LYSMD1, LYST,
LZIC, LZTFL1, LZTS3, MACF1, MACIR, MACROH2A1, MAD2L1BP, MADD, MAFB, MAGEB3, MAGEE2, MAGI2, MAGI3, MAGOHB, MAK16, MAMSTR, MAN1C1, MANF, MAP1A, MAP1B, MAP1LC3B, MAP1S, MAP2, MAP2K1, MAP2K4,
MAP2K5, MAP3K3, MAP3K7, MAP3K9, MAPK1, MAPK10, MAPK12, MAPK14, MAPKBP1, MAPRE2, MARCHF4, MARCHF6, MARCHF7, MARCHF8, MARVELD3, MASP2, MATCAP2, MATN3, MATR3, MAU2, MAX, MAZ, MB, MBD1, MBD2,
MBD5, MBD6, MBIP, MBNL1, MBNL3, MBOAT1, MBOAT2, MBTPS1, MC1R, MCC, MCCC2, MCF2L, MCM3, MCM5, MCM6, MCRIP2, MCTP2, MDC1, MDGA2, MDH1, MDK, MDM2, MDM4, MECOM, MECR,
MED1, MED11, MED12L, MED13, MED14, MED16, MED19, MED25, MED27, MED28, MED30, MED6, MEF2C, MEF2D, MEGF10, MEGF6, MEGF8, MEIS1, MEIS2, MEPCE, MERTK, MESP1, MESP2, MEST, MET,
METAP1, METTL13, METTL14, METTL15, METTL16, METTL23, METTL25, METTL26, METTL27, METTL3, MEX3A, MEX3B, MFAP3, MFAP3L, MFAP4, MFF, MFGE8, MFSD1, MFSD11, MFSD2A, MGA, MGARP, MGLL, MGME1, MGRN1,
MGST2, MGST3, MICAL2, MICALL2, MICOS13, MICU1, MICU2, MICU3, MID1, MID1IP1, MIGA1, MIMS1, MINDY2, MIOS, MIOX, MIPEP, MIR9-1HG, MIS18A, MIXL1, MKKS, MKNK2, MKRN1, MLEC, MLF1, MLH1,
MLLT10, MLLT3, MLNR, MLST8, MLX, MLXIP, MMADHC, MMP11, MMP14, MMP15, MMP2, MMP23B, MMP25, MMRN2, MMS22L, MN1, MND1, MNT, MOB1B, MOB4, MOCOS, MOK, MON1A, MON2, MORC2,
MORC3, MORF4L1, MORN1, MORN4, MOSPD1, MOXD1, MPC2, MPG, MPHOSPH6, MPHOSPH8, MPLKIP, MPP1, MPPE1, MRM3, MROH6, MRPL1, MRPL10, MRPL12, MRPL13, MRPL15, MRPL2, MRPL20, MRPL22, MRPL3, MRPL33

Transcription factor: TBXT (T-box transcription factor T)
